# GBD domain binding

Organism: Mus musculus
Source: Gene Ontology annotations
Aspect: molecular function
Evidence codes: IEA electronic annotation; ISO sequence orthology

Binding to a GTPase protein binding domain (GDB) domain. The GBD is a short motif, including a minimum region of 16 amino acids, identified in proteins that bind to small GTPases such as Cdc42 and Rac.

Genes annotated directly (2):
- Cdc42 (cell division cycle 42): enables, IEA; ISO
- Rhoq (ras homolog family member Q): enables, IEA; ISO

Identifier: GO:0032427
Synonyms: Cdc42/Rac interactive binding motif binding; CRIB motif binding; P21-Rho-binding domain binding; PMD binding
Parent terms: is a protein domain specific binding
